FUK
Homo sapiens, miEAA, miRTarBase mature

microRNAs (3):
hsa-miR-93-3p hsa-miR-618 hsa-miR-92a-3p
